Organism: Mus musculus
Source: Gene Ontology annotations
Aspect: molecular function
Evidence codes: IEA electronic annotation; ISO sequence orthology; ISS sequence or structural similarity

Genes annotated directly (2):
- Nmt2 (N-myristoyltransferase 2): enables, ISS; ISO
- Nmt1 (N-myristoyltransferase 1): enables, ISS; IEA; ISO

GO term: peptidyl-lysine N6-myristoyltransferase activity
Catalysis of the transfer of a myristoyl group to the N6 nitrogen atom on a lysine residue of a peptide or protein molecule.
Identifier: GO:0018030
Parent terms: is a myristoyltransferase activity; is a catalytic activity, acting on a protein
Child terms with annotated genes: CoA-dependent peptidyl-lysine N6-myristoyltransferase activity (2)
